Set: LU-135
Species: Homo sapiens
Database: Harmonizome dataset GDSC Cell Line Gene Expression Profiles
Description: A immortal human cell line cell that has the characteristics: Small cell carcinoma, variant type (Cell Line Ontology, CLO_0050030)
Set type: cell line
Association: gene-cell line associations by differential expression of gene across cell lines
Measurement: gene expression by microarray

High expression (543):
TOP3A NABP2 CHD5 GADD45GIP1 FBXO31 CACNA1I PIN1 HPCA KPTN CAPN10 KIF1B PCDH11Y PCNT LMNB2 CHST8 TREM2 SAE1 ACKR1 CRLF1 MAST3 PKNOX1 HRAS ACOT7 WDR62 SLC5A7
DHPS KHSRP CHD7 DDX39A TTC21B CLSPN SNRNP70 STRN4 NSG1 SNCB CRYBB2 TCF20 WDR18 TNPO2 MAST1 CDK5R2 STMN1 SPTBN4 PPP2R1A TLX1 RPS28 PSMC3IP RTN2 GTSE1 DTL
GNB1 CAMK2B PRPH FUZ KCNQ2 LOC157562 TFR2 TRIM24 EXOSC10 NDUFS7 PRDX2 GNAZ RTN1 ATP6V0A1 BAZ1B PA2G4 WNT4 PGBD5 ELN KCNH6 FEV DLX4 RACGAP1 ZNF576 LSM4
USP48 TRNAU1AP CEP85 PGAP1 RAB3A NUP62 ELAVL3 SMARCC2 UBE2G2 XRCC1 MYO19 RANBP3 USP1 MTHFD1 KCNH7 PLEKHJ1 EYA2 BIRC5 SLC8A2 DACH1 GINS1 SH3GL1 GTPBP3 PAX4 MYL6B
DNAJC6 GPR153 E2F1 TXLNA ZBTB48 KCNJ4 TIMM50 PCBP3 ACLY ICMT APOBEC2 FLJ22184 APC2 COPG2 FSD1 GRK4 ERI3 STX1A SCN1A NCAPH2 SNHG3 LDB3 CDCA8 WDTC1 ATP1A3
ACTL6B GINS3 ZNF324 PIH1D1 CDC42 PRC1 RAD23A IPO13 POLR2I SIPA1L3 PCDH9 SSX2IP PRR11 RUVBL2 JAG2 GNAO1 EFS ASIC1 CCNF CACNA1C LIG1 CCDC106 FLRT1 ALDOAP2 GAMT
NCOR2 PIDD1 AHDC1 SCAMP5 INSM1 IFT22 VASH1 TENM2 ATP2B3 PRL CACNG2 DCUN1D2 ST7L GPR3 U2AF2 INTS7 RUNX1T1 KIF2C MAN1C1 MAP3K20 CCNE2 CIDEB LRP8 SYT5 NEUROD2
DMWD FXR2 HR CC2D1A DPF1 ARHGAP33 GPS2 CACNA1B GABBR2 ADGRL1 PAFAH1B3 SMARCA4 RANGAP1 SAC3D1 SNTA1 PTOV1 THOP1 STK25 PHYHIP UNC13A CNOT3 TBCD SRSF4 CALM3 WRAP73
DOK4 CYP2D6 HNRNPUL1 KLHL21 UPF1 SYNGR4 PHACTR4 STIL CRMP1 PALM SLC6A3 MAP3K6 SENP3 NUSAP1 PLCB1 CDH7 ACIN1 CHAF1A FBXO42 CS PPP2R5B TANC2 FAM234B IL2 SUPT16H
KLHL29 AP3B2 MACO1 PSD SLC17A6 SLC7A4 NAV1 EIF4ENIF1 CENPO CCL27 GLI2 RXRG HELLS CLSTN1 RIMS2 NCAM1 KIFC1 ARRB2 ATP6V0B CHD3 RPA1 RNASEH2A TUBG1 COPG2IT1 H1-10
KTN1 CIC NUP85 MBD3 KCNC1 CACNA2D2 TCEAL2 RBMY2FP TLX3 MAST2 SPTBN2 RAB36 SGTA CYLC1 SSBP3 RALY RBFOX1 NDUFB7 NDUFA7 GFRA4 CHERP HSPBP1 ARHGDIG PIK3R2 PIMREG
NPHP4 RAB15 EDN2 SULT4A1 CKB POP1 ABLIM2 ESRRG MSX1 TUBA4A PTPRU TRIM28 RAD54L PEF1 COL9A2 EMX1 FZR1 CORO2B UBE2M POLD1 SV2C CSNK1G2 COPS7B ESS2 CALHM2
DNMT1 HK1 SNAP25 MAP7D1 MUM1 PICK1 ATP2B2 UBE2C DNAJC11 MKKS DENND3 MAPT CDC20 NEUROD1 TOE1 TBX6 GNA11 DCTN2 IFT54 GTF3C5 MTA1 TTLL5 NEUROG2 PSRC1 LTB4R
NGFR ARHGDIA HAUS5 GAP43 METTL8 SUPT6H RIPPLY3 HES2 UBE4B BMP2 HSD17B10 NHLH2 DGCR5 NENF IPO9 UQCR11 KIF1A NCLN KAT7 PTMS NAPA TUBB4B CENPM TP53AIP1 TUBA1B
WASF1 SFI1 ENO2 ASGR1 MYT1 YWHAZ CACNA1F PTBP1 C1QL1 FLJ11292 SYP LTBP4 TIMM22 HCN2 DCTN3 RPRD2 ZNF358 TSEN34 PDE12 HMGN2 TROAP MKI67 CEP164 E2F3 HERC2
SLC22A17 GTF2I TECR SYN1 TBCB RYR2 PRKACA STRADA RRP1B TMEM39B P2RY11 LUC7L2 MEG3 GPC6 CARM1 RECQL4 CHAF1B LMO1 CA10 GDAP1L1 CLPP PLEKHA6 BSN L2HGDH RERE
TP73 BSDC1 MEX3D NEK2 TSR1 NPTXR KLHL22 FANCC MRM2 BAALC MADD TLE3 KCNJ3 REEP1 NLRP1 PAK5 NUCKS1 CADPS MYH7 POLR1B PTTG3P NTSR1 RBX1 DDX49 UBR4
B3GAT1 RFC2 BCS1L PWP2 POLR1E DIRAS2 SNRPA NAP1L4 SYNJ1 NPY NHLH1 ZC3H3 APLP1 VEZT KIF5C THBS3 DHTKD1 SAFB2 ZNF580 STMN2 SLC30A3 AGAP1 TUBA1A PCNX2 NRXN2
RRM1 SAMD4B CRABP1 PPFIA3 ZNF142 PKN1 TUBGCP4 GAA FKBP8 COX6C SORBS1 PCGF2 KHK RCAN3 ADARB2 ATP6V0E2 CDK3 NOSIP EPS15L1 MAPKBP1 PAF1 KLC1 CUZD1 RAMP2 DAB1
GADD45G SCMH1 CSNK1E RBM14 CUX2 SSTR2 MAP1B ADRA2B NUDC MYL6 MYT1L YWHAQ TUBB2A MCM3AP-AS1 DUSP21 POLDIP3 PMCH YBX1 H3C2 MAPK8IP2 ZNF264 MCOLN1 PDE4C VWA1 RGS11
SMC1A CLIP3 TDG ATF2 COX6B1 ECSIT ADGRB2 GRM8 PASK DKFZP564C152 RUNDC3B ART1 NOL9 DUSP26 TAGLN3 ZNF446 RBBP5 CPLX2 NKAIN1 MED9 GRM4 SP3 ATP6V1G2 CEP152 NXPH3
DRD2 POLRMT JUND MDFI ESPL1 RUFY3 DCLK2 ANKMY1 HGS WRAP53 RBFOX2 INHBC ZNF562 KLF7 CNR1 PRRX2 CEND1 PDPN

Low expression (317):
RSU1, TTC17, ATG7, NAPG, STX8, ZNF7, EDEM1, TRAM2, CPOX, BHLHE40, TRIP11, IGF2R, CDC50A, RAB5A, C1D, SPCS1, ATF6B, TIMM10B, TFG, PDCD6IP, ACP6, ACTR2, UBFD1, BET1, MOB1A,
ETNK1, EFNA4, PSMD6, FAM50B, RAP2C, ARL8B, SFT2D2, SLC30A5, HSP90B1, ZNF75D, STT3A, SIRT5, PPP4C, CGGBP1, NBN, TGFBR2, YIPF4, RIPK2, SQOR, RHOA, UBA5, CAT, SERP1, XPOT, SLC33A1,
UBC, OSGIN2, RINT1, RB1CC1, COMMD8, RAB9A, CNN2, NGLY1, STAMBP, TMBIM6, RC3H2, NSA2, SNAP23, ARF4, HADHB, OXSM, AGA, RPL29, TSFM, ASB9, ADAM10, EXOC2, ZNF468, ARPC5, FJX1,
CRIM1, BIRC2, BPNT2, ERLIN2, M6PR, ARL1, DPM1, CCNH, GLB1, ITFG1, TNFRSF1A, AMT, LSM3, ATP6AP2, UGP2, USO1, PXN, EMG1, ACOT13, HBP1, CCT4, SDCCAG8, TRIM5, CMTM6, POLD4,
HEMK1, MAT2B, BACH1, PRPF18, SDC2, NIPSNAP3B, MON2, SPCS3, ELF1, NMD3, NIT1, SNX1, CXCL12, CLP1, MRPL17, TGFA, PRDX6, XPC, PHACTR2, SERPINA1, RAD50, ASB7, ETV6, L3MBTL1, SPATA7,
EMC3, RASA1, CLDND1, UBE2E1, VAMP7, RNASET2, ERGIC2, RPL15, PIGQ, MBP, PPIB, WWP1, OLAH, SCAF11, CDK7, RAD51B, PEX12, MRPS22, DLG1, RHOD, PDCD10, SASH1, NAT1, ERCC6, USP25,
SRPRA, DNAJA2, TBL1XR1, COQ8B, TCEA1, CUL7, LYN, NADSYN1, VDAC1, CYP3A5, ATXN1, NDUFB5, IFNGR1, CD164, PTP4A1, PTBP3, RNF13, NXT2, EIF2AK3, SULT1C2, SUCLG2, PEX19, NOAZFP, DECR1, PDIA6,
SATL1, HSPA4, ZNF263, PPP2R3A, PRMT3, FYCO1, CHMP2B, ADAM9, GDE1, HSPA5, CEBPD, WWTR1, XIST, GOLGA5, TNFRSF21, ERP29, BABAM2, ETFB, ZFYVE21, PDCD6, ZBTB25, LAMTOR3, NUDT21, APOL6, UFL1,
IARS2, ALG3, PCYT1A, EIF3M, GHITM, GNAL, RARS1, PRR13, OR7E37P, GATC, YIPF6, ZNF200, PLCD1, SERINC3, ALDH6A1, TDP2, NEURL1, HACD1, CNIH1, SLC25A20, VPS41, UBA3, CCNL1, DALRD3, HEMK2,
MRPS16, TMED7, DCTD, CLCN5, ABT1, YPEL5, RBL2, PHF11, SEC23IP, SMAD3, RNF141, GTF2E1, RUFY2, PPM1H, RRAS2, PIGL, GCNT3, AARS1, FKBPL, BTG3, SP110, ERBIN, GOLGB1, NEK7, SOD2,
TCF7L1, EIF2S2, IGBP1, CEBPA, PBXIP1, ZYX, EFCAB14, ALAS1, ARPC3, NDRG2, MANF, ITGB5, GOLGA4, CTSC, POLR3E, PRUNE2, NEU1, ZNF227, GSDMD, SENP2, WDR37, CD2AP, MRPL15, GTF2H5, DAZAP2,
GRM1, HEXA, SEC13, LTA4H, UNC50, AIMP1, UBE2H, RGL2, SPG21, CXADR, RTCA, CD59, SLC39A7, SLC35A5, RBM7, COPB1, SHOC2, RCAN2, MARCHF3, TAB2, MST1, PSMD10, IMPA2, SPG11, GALNT4,
RPS14, MFN1, UBE2N, IKBKB, FBXL4, ACADSB, SLPI, STN1, EIF2S3, STARD13, P4HA1, SIGLEC6, KLF6, TGDS, VPS13C, RPP14, ZNF91
